# Setleis syndrome GSE16524

Organism: Homo sapiens
Source: Enrichr library Disease Signatures from GEO down 2014
Set type: genes differentially expressed in disease samples or models against controls
Resource: http://www.ncbi.nlm.nih.gov/geo/

Genes (300):
ABCA5, ACAT1, ACP1, ACTG1, ADAM11, ADAM28, ADAM8, ADAMDEC1, ADGRD1, AGAP2, AHSG, ALDOAP2, ALOX12B, AMN1, ANKK1, ANKRD42, ANPEP, APBA1, APOA1, AREG, ARRB1, ASAH1, ASCL3, ASMT, ATP5MK,
ATP6V0E1, ATP6V1F, B4GALT4, BEX3, BICDL2, BRD7P3, C21orf91, C5orf47, CBX4, CCDC13, CCDC30, CCDC73, CCDC92, CCL14, CCL5, CD160, CD200R1, CD63, CDK18, CEACAM3, CERCAM, CFAP299, CFDP1, CHD3, CHN2,
CLEC7A, CLN8, CMBL, CMPK2, COL23A1, COX17, CPNE6, CRABP2, CRB3, CREB3L2, CRTAC1, CRYBA4, CSF1R, CSTL1, CTSC, CTSG, CTSK, CTTN, CYP3A7, CYP4V2, DAND5, DCLK3, DDX60L, DNAJC16, DOCK10,
DYNC1LI1, DYNC1LI2, DYRK4, EDEM1, EFNA2, EFNA4, ENGASE, ERN1, ERVK13-1, EVPLL, FAM177A1, FDFT1, FDPS, FIMP1, FLJ31715, FLJ36848, FNDC4, FTH1, FTL, FUCA2, GAGE12I, GAPDH, GLA, GLI4, GNL3LP1,
GPR22, GRAMD1A, GRAPL, GRHL1, GRIK2, GRK4, GSTO1, H1-2, H1-3, H2BC12, H2BC12L, H2BC4, H3C10, HCN4, HCP5, HEBP1, IDI1, IGSF3, INA, ITGA8, ITPK1-AS1, KCNJ8, KCNN1, KEL, KIF12,
KIF17, KRT72, LAP3, LIN7B, LINC00308, LINC00424, LINC00491, LINC00605, LOC100127940, LOC100129520, LOC100130417, LOC100131510, LOC100506122, LOC139061, LOC221122, LOC284933, LOC285074, LOC642361, LOC727930, LOC729680, LRRC37A2, LURAP1, MAFG, MALT1, MAOB,
MAPKAPK5-AS1, MAST1, MEGF6, MEI1, MGAM, MGMT, MMADHC, MMP1, MMP19, MMP21, MPC2, MRPL17, MRPL49, MS4A7, MT-CO2, MXD4, MYO5A, MYO5B, NDUFA11, NDUFA13, NEBL, NELL2, NISCH, NME4, NMRK2,
NUDT14, NUDT22, OPRM1, OR4D1, OR7E38P, OSTM1, OTULINL, P4HA1, PCBD1, PDIA5, PFKFB1, PIP4K2A, PKD1L3, PKP1, PLEKHA7, PLEKHS1, PMM2, PNLIPRP3, POU2F2, POU5F1P4, PPARD, PPP1R14C, PRDM13, PRKCD, PROZ,
PSG5, PTPN3, RAB13, RAB42, RBPMS2, RDH12, RETN, REXO1, RGCC, RGS7, RHOV, RHOXF1, RILPL2, RIPK3, RIT1, RND3, RNF216, RPL18, RPL23, RPL23A, RPL27A, RPL30, RPL34, RPL38, RPL39,
RPL41, RPL6, RPL9, RPLP0, RPS10, RPS13, RPS15A, RPS18, RPS19, RPS20, RPS3A, RPS6KB2, RSAD2, S100A11, SDR16C5, SEPT5-GP1BB, SHANK3, SHB, SIGLEC9, SLAMF7, SLC22A1, SLC2A4, SLC39A4, SLCO3A1, SNCB,
SNHG32, SNX25, SPIRE2, SPR, SSH1, STK32B, SUCNR1, SYTL3, TADA1, TAFA5, TAS2R14, TBL2, TCEAL3, TDRD5, TENT4B, THEMIS2, TINAG, TMC6, TMEM140, TMEM187, TMEM97, TNMD, TOM1L2, TOMM7, TPT1,
TRIL, TSSC4, TWIST2, TXN, UBC, UBE2F, UBXN6, UROC1, USE1, USP18, USP48, VEGFC, WNK4, WWTR1-AS1, XPO1, XYLT2, YWHAG, ZBED8L, ZCCHC13, ZFY-AS1, ZIC2, ZNF20, ZNF239, ZNF32-AS3, ZNF462

Study: GSE16524
